Organism: Mus musculus
Source: Gene Ontology annotations
Aspect: cellular component
Evidence codes: IEA electronic annotation; IPI physical interaction; ISO sequence orthology

Genes annotated directly (3):
- Smad1: part of, IPI PMID:20147459; IEA; ISO
- Smad2: part of, IEA; ISO
- Smad3: part of, IEA; ISO

GO term: homomeric SMAD protein complex
A protein complex composed of a single type of SMAD family proteins. In the absence of Smad4, phosphorylation of R-SMADs results in their homotrimerization. However, these complexes do not appear to import into the nucleus and are assumed to be transcriptionally inactive.
Identifier: GO:0071142
Parent terms: is a SMAD protein complex; part of cytoplasm
